L-serine metabolic process
Homo sapiens, Gene Ontology annotations

The chemical reactions and pathways involving L-serine, the L-enantiomer of serine, i.e. (2S)-2-amino-3-hydroxypropanoic acid.

Identifier: GO:0006563
Synonyms: L-serine metabolism
Parent terms: is a proteinogenic amino acid metabolic process
Child terms with annotated genes: L-serine biosynthetic process (3); L-serine catabolic process (6)
Aspect: biological process
Evidence codes: IDA direct assay; IMP mutant phenotype

Genes annotated directly (5):
- PSPH (phosphoserine phosphatase): involved in, IDA PMID:15291819
- SHMT1 (serine hydroxymethyltransferase 1): involved in, IDA PMID:24698160; IDA PMID:30035852; IDA PMID:38996576
- CBS (cystathionine beta-synthase): involved in, IDA PMID:19010420
- SRR (serine racemase): involved in, IDA PMID:11054547; IDA PMID:15193426
- SHMT2 (serine hydroxymethyltransferase 2): involved in, IDA PMID:25619277; IDA PMID:29180469; IMP PMID:33015733

Further genes annotated to more specific terms (5):
- SDSL (serine dehydratase like)
- AGXT (alanine--glyoxylate aminotransferase)
- PHGDH (phosphoglycerate dehydrogenase)
- SDS (serine dehydratase)
- PSAT1 (phosphoserine aminotransferase 1)
